Organism: Mus musculus
Source: Alliance of Genome Resources disease annotations
Evidence codes: IEA electronic annotation; TAS traceable author statement

Associated genes (1):
- Serac1 (serine active site containing 1): implicated, TAS (Serac1<em1Bcgen>) PMID:35235340 | implicated via orthology, IEA based on SERAC1 (Hsa)

Disease: 3-methylglutaconic aciduria with deafness, encephalopathy, and Leigh-like syndrome
A 3-methylglutaconic aciduria that has material basis in homozygous or compound heterozygous mutation in the SERAC1 gene on chromosome 6q25.3.
Identifier: DOID:0110001
Synonyms: 3-methylglutaconic aciduria type 6; 3-methylglutaconic aciduria type VI; MEGDEL; MEGDEL syndrome; MGCA6; SERAC1-RELATED DISORDER
Parent terms: is a autosomal recessive disease; is a 3-methylglutaconic aciduria; is a syndrome; is a Leigh disease; is a Deafness
